Organism: Homo sapiens
Source: Harmonizome dataset COMPARTMENTS Text-mining Protein Localization Evidence Scores 2025
Set type: cellular component
Association: protein-cellular component associations from automated text-mining of biomedical literature
Measurement: association by text-mining

Genes (91):
PROM1, CHRDL1, ENO1, OGN, WFS1, LPAR1, MYZAP, RAB27A, MKRN2, CD82, CD81, TSPAN32, CUEDC2, CDH15, TSG101, TSGA10, EOGT, VTA1, RAB35, CD63, CD9, WNT5B, CHI3L1, BNIP2, PPP3CA,
UBIAD1, TSPAN6, TSPAN4, PRPS2, RFXAP, TSPAN18, PLD2, CCL21, VPS4A, TIMD4, DOK1, RAB27B, NRP1, MAGT1, PTPN23, PDCD6IP, PIGK, TPD52, FZD10, PROM2, QSOX1, VAMP7, TIMP1, NDST1, KLF7,
HDAC6, CD47, SERPINA1, CELF2, RAB8B, MZF1, LASP1, ALDH3A1, RAB31, TFRC, ABCC1, SMPD1, IARS1, NOC2L, NPTX2, FGF13, SDC1, DBI, STX7, SYT4, HSPA1B, POU3F3, CCN2, RAB11A, RAB14,
TSPAN8, HSP90AB1, SNX9, ULBP1, UNC13D, TJP1, HSP90AA1, CD37, FCAR, PDCD6, FGF17, CKAP4, PTK7, DCK, TCF21, HSPA4

Gene list: Prominosome
An extracellular membrane-bounded vesicle that contains prominin proteins (in mouse Prom1/CD33 or Prom2) and are found in body fluids including ventricular fluid, saliva, urine and seminal fluid. In the ventricular fluid of the developing mouse brain two major classes of these particles have been observed (P2 particles of 500-1000 nm and P4 particles of 50-80 nm) which likely originate from microvilli, primary cilia and/or the midbody of neuroepithelial cells. The physiological role is not known. (Gene Ontology, GO_0071914)
Link: http://amigo.geneontology.org/amigo/term/GO:0071914
